Organism: Homo sapiens
Source: Probes & Drugs

Targets (6):
- FTL (ferritin light chain): biochemical pActivity 4.45
- KMT2A (lysine methyltransferase 2A): biochemical pActivity 4.85
- MEN1 (menin 1): biochemical pActivity 4.85
- POLB (DNA polymerase beta): biochemical pActivity 6.4
- RAB9A (RAB9A, member RAS oncogene family): biochemical pActivity 5.9
- RORC (RAR related orphan receptor C): biochemical pActivity 4.95

Compound: WAY-301449
